Poisoning
Rattus norvegicus, Rat Genome Database disease ontology annotations

A condition or physical state produced by the ingestion, injection, inhalation of or exposure to a deleterious agent.

Identifier: DOID:9000046
Synonyms: Poisonings
Parent terms: is a Chemically-Induced Disorders
Child terms with annotated genes: toxic encephalopathy (212); substance-induced psychosis (100); Manganese Poisoning (16); Fluoride Poisoning (6); Heavy Metal Toxicity (2); Cadmium Poisoning (12); Bites and Stings (1); Plant Poisoning (4); Mercury Poisoning (8); Gas Poisoning (5); Carbon Tetrachloride Poisoning (12); Water Intoxication (2); Organophosphate Poisoning (5); Foodborne Diseases (4); Chemical and Drug Induced Liver Injury (454); Arsenic Poisoning (68); Lead Poisoning (13)
Further genes annotated only to more specific terms: 688
Evidence codes: IDA direct assay; ISO sequence orthology

Genes annotated directly (17):
- Abcb1a (ATP binding cassette subfamily B member 1A): ISO from CTD PMID:23562926
- Ache (acetylcholinesterase): IDA PMID:19453088; ISO from CTD PMID:17098105
- Alb (albumin): ISO from CTD PMID:10511253
- Bche (butyrylcholinesterase): ISO from CTD PMID:20176007
- Cdkn2a (cyclin-dependent kinase inhibitor 2A): ISO from CTD PMID:20044985
- Cdkn2b (cyclin-dependent kinase inhibitor 2B): ISO from CTD PMID:20044985
- Csf3 (colony stimulating factor 3): ISO from CTD PMID:15727166
- Cst3 (cystatin C): ISO from CTD PMID:22525860
- Cyp4f18 (cytochrome P450, family 4, subfamily f, polypeptide 18): ISO from CTD PMID:20036648
- Epo (erythropoietin): ISO from CTD PMID:15727166
- Gcg (glucagon): ISO from CTD PMID:7629900
- Gsk3b (glycogen synthase kinase 3 beta): ISO from CTD PMID:22975441
- Hand1 (heart and neural crest derivatives expressed 1): ISO from CTD PMID:21964422
- Il1a (interleukin 1 alpha): treatment, ISO PMID:1868253; ISO PMID:2258610
- Prkdc (protein kinase, DNA-activated, catalytic subunit): ISO from CTD PMID:20036648
- Slc22a2 (solute carrier family 22 member 2): ISO from CTD PMID:22525860
- Xirp1 (xin actin-binding repeat containing 1): ISO from CTD PMID:21964422
